# PMC11052371__F3

Organism: Homo sapiens
Source: Harmonizome dataset PFOCR Pathway Figure Associations 2024
Set type: pathway
Association: protein-pathway associations extracted from figures in published literature
Measurement: association by literature curation

Pathogenesis of acne and the mechanism of action of P (Pathway Figure Optical Character Recognition, )

Genes (10):
- CD36 (CD36 molecule (CD36 blood group))
- CD4 (CD4 molecule)
- CTNNB1 (catenin beta 1)
- FGF10 (fibroblast growth factor 10)
- FGF7 (fibroblast growth factor 7)
- FGFR2 (fibroblast growth factor receptor 2)
- ICAM1 (intercellular adhesion molecule 1)
- MTOR (mechanistic target of rapamycin kinase)
- PGF (placental growth factor)
- VCAM1 (vascular cell adhesion molecule 1)

Study: PMC11052371
Link: https://pfocr.wikipathways.org/figures/PMC11052371__F3.html
